Naive Regulatory T CL0000815
Homo sapiens, Enrichr library Azimuth Cell Types 2021

Set type: marker genes of a cell type
Resource: https://azimuth.hubmapconsortium.org/

Genes (10):
C12orf57, CCR7, CD4, FOXP3, IL2RA, LDHB, LEF1, RTKN2, TOMM7, TRAC
